Organism: Candida albicans SC5314
Source: Gene Ontology annotations
Aspect: biological process
Evidence codes: IEA electronic annotation

Genes annotated directly (1):
- CDC27 (anaphase promoting complex subunit): acts upstream of or within, IEA

GO term: cell cycle switching, mitotic to meiotic cell cycle
The process in which a cell switches cell cycle mode from mitotic to meiotic division.
Identifier: GO:0051728
Synonyms: conversion to meiotic cell cycle; entry into meiotic cell cycle; initiation of meiotic cell cycle
Parent terms: is a negative regulation of mitotic cell cycle; is a positive regulation of meiotic cell cycle; is a cell cycle switching
